Therapeutic Target Database, successful target

Drugs by highest clinical status
Approved: Dapagliflozin (modulator); Empagliflozin (modulator); Canagliflozin (modulator); PF-04971729 (modulator); Sotagliflozin (modulator); Dapagliflozin Propanediol; Saxagliptin Hydrochloride (modulator)
Phase 3: ASP1941 (modulator)
Phase 2: AVE-2268 (modulator); YM-543 (modulator); RO-4998452 (modulator); Remogliflozin etabonate (inhibitor); LIK-066 (inhibitor); YG1699
Phase 1: BI-44847 (modulator); EGT-0001474 (modulator)
Discontinued in Phase 2: TS-033 (modulator)
Investigative: Empagli ozin (modulator); sergliflozin (inhibitor)

Function: Has a Na(+) to glucose coupling ratio of 1:1. Sodium-dependent glucose transporter.
Class: Solute:sodium symporter
Synonyms: Solute carrier family 5 member 2; Na(+)/glucose cotransporter 2; Low affinity sodium-glucose cotransporter
Gene: SLC5A2
Target: Sodium/glucose cotransporter 2 (SGLT2)
